# Regulation of Transcription by RNA Polymerase II (GO:0006357)

Organism: Homo sapiens
Source: Enrichr library GO Biological Process 2026
Set type: genes annotated to a Gene Ontology biological process
Resource: http://www.geneontology.org/

Genes (2321):
MEF2C, WWC2, NRIP1, ZNF683, NTN1, ZNF778, ZNF655, HEY1, TAF12, EFCAB7, MORF4L1, PRDM14, FOXI2, SP5, PDE2A, ZNF555, JAZF1, ZBTB21, ZNF846, POU3F2, TFAP2C, HOXD1, HMOX1, PARP1, ZBTB38,
MEOX2, CTBP2, APBB2, ZIC3, NKX6-2, DBX2, DCAF6, MESP1, HOXB4, CCNT1, TBX6, MAFB, SNF8, CITED2, FBXL19, THAP1, AGO1, SUFU, HOXB7, ZNF501, NHLH2, ZNF391, TFAP2A, SCAP, ZNF136,
ZSCAN26, POU1F1, OSM, MAGEF1, ONECUT3, ZNF142, NKX2-8, MAFF, CXCR3, CREB3, BICRA, NLRC5, ZNF669, EBF2, HOXD13, CBX4, PBX3, CD81, IKBKG, SP6, REL, DLG1, ZNF304, SEM1, NR2C2,
HIPK2, ZNF841, MAD2L2, HNF1A, ZNF80, ZNF691, THRA, ZNF621, NIF3L1, RARA, VEGFA, ELK3, CARF, HMBOX1, ZNF24, MAFA, BMAL2, MSL3B, ARNT, NUCKS1, ZBTB8A, SMAD3, NKX1-1, UBE2D3, SUPT20HL2,
MAGEL2, ZBTB45, ZNF529, MLLT10, RUVBL1, ATXN1L, ZNF429, MCRS1, RARB, IRF2BP2, HNRNPK, ZNF776, SUV39H2, JUNB, STAT1, ZNF850, POU5F1B, FOXB1, GSX1, ZNF652, NKX2-4, KLF15, ZNF892, ZGLP1, SOX10,
SCX, JARID2, ZNF491, CDX1, SCRT2, KAT6A, ZBTB7B, KLF9, PSIP1, JADE2, HOXA9, ZNF317, IKBKB, PRDM5, ZNF670, ARID3C, SRCAP, CCN1, GCM1, SERPINF2, TRAK1, FZD4, FUBP3, METTL23, SAP18,
CEBPB, EN2, ZNF552, ZNF675, TCP10L, FOS, DPF2, ZNF354C, NFKB1, ARID3A, NEUROD2, APP, GDNF, MAGEB18, DCAF1, ZKSCAN5, ZNF496, BRPF3, ZNF609, AKNA, ZNF614, GTF2IRD1, ZNF780B, VRTN, MED17,
ATF3, EZR, PRKDC, FSTL3, PAX4, ZNF623, RRP1, ETV1, ZFHX3, ZIC2, ZNF596, RUNX3, RNASEL, HGF, ZNF287, ZHX3, NRF1, BRWD1, PKP1, ZNF74, ZC4H2, ZNF649, BRD9, BMAL1, ING1,
DLL4, WFS1, SENP1, ZNF658, CUL2, ZNF587B, ZNF891, BRWD3, HCFC2, CDK19, ANKRD2, WNT7A, ZNF14, BMPR1A, FOXD4, E2F7, ZNF408, TBX18, RBX1, CD200, ZNF33A, ACVR2A, PHF6, TRPS1, ZNF180,
MLIP, NACC2, YAP1, ZNF577, BCLAF3, SARS1, MCPH1, GATAD2B, HDAC8, PELP1, SNCA, FOXD4L3, FOXH1, MAGEE2, TOX3, FOXB2, ZNF530, OSR1, ZFP14, GFI1, MAPK14, OLIG3, JMJD1C, CHD6, TAF3,
CDKN2A, ZNF425, COMMD6, RFX2, ZBTB3, SOX1, CUX1, ZNF644, RNF220, CPHXL2, BCL6, FST, CAMK1, FOXR1, PLA2G10, MSL3, EHF, RUNX1, SIX6, POU4F3, ZNF35, ZNF774, LIN54, CALR, LHX2,
ZC3H12A, PIAS3, BRD8, RNF2, ELANE, POU2F3, YEATS2, ESX1, ZNF160, ETS1, ZNF784, NFE2L3, ZNF395, ZNF689, PTMA, CRTC3, POU2F1, ASXL1, HES6, BBS7, EMX2, BMP5, ZNF461, JADE3, SIM1,
ACTR2, GRIN1, ARID4B, DEAF1, IRX6, ZNF568, CTNND1, ALX1, GAL, NFYB, SP7, TCF7L2, ZXDA, GPER1, BAZ1A, PFKM, NR1D2, MORF4L2, NR4A1, ZIC5, ADCYAP1, CCNC, SALL2, ZMYND8, MDM2,
CAMK2D, PRKAR1A, IKZF3, EGR2, ZNF384, ZNF585B, HINFP, HMX2, HIF1A, ZNF175, DPF3, TEAD3, PAX3, LRRFIP1, LOXL2, ZFPM2, HOXC5, CBX2, HOXB13, ZNF575, PHF20L1, TBX2, ZNF441, HOXD10, CSRNP3,
ZNF564, ZEB1, ZNF30, OTX1, NIPBL, ONECUT1, GSC2, CDX2, HNF4G, ZNF165, DCN, HOXA4, ZNF76, GTF2H2C, TFAP4, RUVBL2, CDK9, FHOD1, CEBPD, KAT5, IRF4, TAF1, LITAF, ZFHX2, ACE2,
MYCN, LMO7, ARGFX, CHD3, GTF2A1, SP9, EGR1, ZBTB35, BCLAF1, HLF, ID1, HSFX1, NPAS1, HRAS, TCERG1, EVX2, ZNF260, AHI1, CHD8, KLF2, VPS72, RFX7, ZNF593, SMARCE1, AEBP1,
WWC3, ZNF254, MYOCD, HCLS1, HES3, ZBTB43, ZBTB1, ZNF17, BCL9, PPARG, RFX3, VAX2, RPL10, FUS, TNIP3, TGIF2LY, DLX1, MRTFB, FOXL2, ZNF641, PRDM4, CXXC5, PCGF5, KLF4, CEBPA,
SUPT20H, ISX, HTATIP2, ZNF554, LDB1, TCF15, ARHGEF2, HOXB1, ZNF274, FOXF2, KLF5, YY1, TFDP3, PRDM6, ZBED6, TCF12, NFE2, ZNF728, ZNF662, ZFPM1, ZNF565, POU3F4, KDM2B, RFX5, ZSCAN32,
ASXL2, SEMA4D, IFI27, ZNF548, DDX3X, ZMIZ1, INO80, TBL1XR1, GZF1, PTF1A, DMBX1, MAML3, ZNF213, ESR1, TTC21B, ZNF534, NUPR2, FGF2, NFATC1, DHX9, RAD21, HSFY1, CIRSR, NCK2, GTF2F1,
HMGA2, CDK13, CPHXL, SP140L, SMARCA2, PKNOX2, BCL6B, RREB1, ZNF844, ZNF181, SOS1, TWIST1, RAX, ZNF597, DMRTB1, LBX1, HES1, MAX, ZNF439, TCF24, ACVR2B, ASCL1, KLF11, WT1, SSBP2,
PPID, MAGEA11, BATF, NFYC, MIDEAS, ZNF440, NFKBIA, BAZ1B, MED31, BTRC, NPM1, BCAS3, IL4, NKX6-1, NSD1, MBD3L1, MYPOP, CAMTA2, E2F6, PRDM1, NPAS3, ENG, C1QBP, LMX1A, PPARGC1B,
FOXL3, HELT, TGFB3, KLF6, CTR9, ZNF619, SRY, FEZF1, SMARCC2, GLIS1, ZFP57, TFCP2L1, TAL1, HOXC8, TBX21, ZBTB18, FSHB, IRX3, TAF5, ZNF404, SPIB, GALR2, TFAP2D, EZH2, STAT5A,
HSPA1A, ZNF586, MAPK3, ZNF705A, FOXS1, MAGEA12, TET3, TADA1, BHLHE23, PRRX2, BCL7B, TARBP1, ZNF449, SIM2, CLOCK, AKAP8L, DDX20, PARP15, BMPR2, ZNF366, HAND2, FOXJ1, DNAJB4, NTN3, ZNF584,
CGA, ZNF215, TLE4, KDM4C, DVL1, ATF5, MBTPS2, DPRX, PLAGL2, TCF3, SMARCA4, ARNT2, IRF1, ATM, TCF7L1, PCBP3, ZNF442, CRLF3, MED16, EID2, MED29, KLF18, CALCOCO1, UBE2I, MBD3L3,
AIRE, ETV2, JMY, TOX4, CETN3, RANBP2, RBBP4, ZNF544, BHLHE41, HES2, ZNF300, BARX1, ZNF627, HOXA10, PCGF6, ELK4, ZNF69, CHUK, ZNF672, UBE2E1, KLF16, ZNF823, ZBTB32, NDN, PHF19,
IL11, ZNF785, ZNF445, FOXM1, FZD1, TCF7, E2F5, MBIP, PPP1R13L, PRKD1, MAGEC3, AHRR, ZNF471, CTNNBIP1, HOXA7, ZNF25, ZHX2, TXK, HIF3A, SPI1, PURG, IRF2, BHLHA9, MAGEB6, FGF1,
ZBTB39, PHB2, ZNF684, ZNF83, ZBTB20, MXD1, NR0B1, WDR38, ZNF267, LOC728743, SIRT1, ZNF563, KDM1A, CX3CL1, MAGEA4, ZNF711, BCL7C, BRD1, DNMT3B, EBF1, MORC3, MIXL1, FZD5, ZNF595, SKIDA1,
TFEB, LMO4, ZNF79, PTMS, ZNF75D, GATA3, MEIS2, BARX2, PSMC5, BPTF, ATN1, XBP1, PHF10, FZD6, HES7, HOXB6, HOXB3, SETD3, FOXK1, AKIRIN1, ZFP69, CRY2, ZSCAN9, HDAC5, ZNF410,
CDK8, UHRF2, ZNF143, MYOD1, PRDM15, NOD2, ARF4, TPRX2, ZNF581, RHOXF2, THAP11, PER2, NKX2-2, SATB2, PHB1, ABL1, WDR5, ZNF112, HAMP, BCL7A, RARG, PHF2, ZIC4, WBP2, ZNF333,
LHX9, IL13, IRF2BP1, CSRP3, SP100, MACC1, IRF3, ZNF701, SOX2, ZBED2, HDAC1, TBL1Y, BACH2, DNAJA3, ZNF615, MYC, PTCH1, CABIN1, RBPJ, PRDM11, DLX2, ZNF169, WNT5A, AUTS2, ZNF556,
CUX2, NUFIP1, YWHAZ, MAGEA8, NR2F2, COPS5, HDAC10, PHF14, PIK3R1, WASL, TCFL5, SQSTM1, HDAC3, RPS6KA3, OLIG1, MEF2A, ANHX, ZSCAN12, LPIN2, ZNF813, ZNF541, CREB5, ZNF12, HEYL, PAX6,
ZSCAN2, ZNF397, USF3, ZNF34, SUB1, MAMLD1, MECP2, DPF1, ATF7, MAGEC2, ZFP1, PLAG1, SAP30, ZNF311, TFE3, ZNF573, FOSB, HSF2, MED12L, GATA4, ERF, PRKD2, ZKSCAN4, ZBTB42, ZNF660,
NFIC, KDM6B, ARRB1, BMP6, ZNF775, EGR4, ZFHX4, LPIN3, MBD3L4, PIAS4, KANSL3, HOXB9, LMO1, CTCFL, SALL3, MTF2, MAVS, DLX4, ZNF33B, ZNF510, ZNF860, BRPF1, ZNF789, CREB3L4, RTRAF,
ID4, ZNF433, IL10, CREG1, SMAD9, IRF7, MAGEA1, ADIRF, ZNF99, EPCAM, SOX21, ZNF292, FERD3L, SOX6, URI1, ZFP2, NEUROD1, ELK1, ZBTB4, PROX2, AKIRIN2, CKAP2, PPARGC1A, ZNF572, RHOXF2B,
DMAP1, HNRNPU, TRAF6, RTF1, IL4I1, TP73, PF4, NEUROG3, ZNF707, CAMTA1, WWOX, NKAP, DUXB, HNRNPD, ZNF536, SS18, RPS6KA4, ZFP37, RGCC, IKZF4, ERCC2, HOXD9, JAK2, FOXN1, MDM4,
CRTC1, COMMD1, TNFRSF4, ZHX1, CTDSP1, ZNF485, NFX1, ZBTB17, ZNF559, MYBL1, SLC11A1, SREBF1, NME2, SOX30, DLX6, TLX2, ZNF71, ZNF219, MET, MKX, DMRT2, MLXIPL, PID1, ZNF875, RBBP7,
IRX2, SOX12, ZNF761, IRF9, ZNF709, MBD1, BCORL1, DMRTA1, MAF, ZNF816, GTF2I, ETV3, SKOR1, KANK2, ZNF337, ZNF821, NFATC4, ZNF780A, SAMD1, DUX5, SMARCD2, KRABD1, ZNF10, SOX14, POU4F2,
TSHZ3, THAP5, MIER1, CXCL10, IGF1, ZNF878, ZNF704, UBP1, MAGEH1, SMURF2, ZNF853, ZNF469, ZNF571, SFRP2, NR3C2, ZNF528, ZNF692, CASZ1, TOX2, ZFP42, SSBP3, HOXA3, NKX2-6, IRX4, CYTL1,
ZNF256, PPP3R1, TNFSF11, IFNG, MAP3K10, TNFSF4, PPM1D, MAGEA10, ST18, CIAO1, ZNF251, AGO2, YBX1, OGT, PHF20, PKM, FLYWCH1, TEF, ZNF18, ACTL6A, HIVEP3, EEF1D, JMJD6, SDCBP, CNBP,
SS18L1, E2F8, YWHAB, ZNF582, ATXN7, SP140, HOXD11, CDK2AP1, ELOB, MYF6, VHL, NOTO, PCBP1, NCOA3, FOXQ1, IRF2BPL, NFIX, PRNP, ZNF546, ATF4, GMEB1, INSIG2, MTF1, MOSPD1, SETD4,
ZSCAN29, SNAI2, RCOR3, GRHL2, GLI1, MBD3L5, MACROH2A1, BMP4, HESX1, ARID3B, SIRT7, RELB, ZBTB8B, XCL1, NCOR1, ITGB1BP1, CHCHD2, HES4, CIITA, FOXP4, PLA2G1B, RXRA, ZNF480, ZIK1, HSFX4,
POLE3, ZNF583, ZFX, PURA, PSMC3, MED7, ELP2, N4BP2L2, ATF1, TADA3, ZFP30, CRYM, NR1I2, IER5, MAML2, MYB, BCL9L, SOX9, TAF6, TAF4, EOMES, THAP7, ZBTB14, VAX1, ZNF239,
MEIS1, CTCF, ZSCAN4, FGFR2, HIVEP2, SMARCC1, WAS, ATOH8, KDM3B, SOX5, HEXIM1, DBX1, IRX1, ESRRG, ZNF347, CDH13, EIF4A1, CRY1, SMARCAD1, MED12, SMARCD3, ZBTB16, MXD4, ZNF32, NCOA5,
ZNF316, PHF21A, STAT3, PBX2, ZNF420, ALX4, AR, STAT5B, TMF1, ZSCAN5C, TAF9, ZNF574, LILRB1, FOXD1, TAF9B, POU6F2, SRA1, ATXN7L3, EP300, APBB1, ZNF394, HMGA1, KMT5A, NANOGNB, ZBTB22,
CDC5L, FOXJ2, SIX3, MICAL2, CREBZF, AASS, TBX10, LIN9, HELZ2, ZNF224, ZBTB40, ETV7, DLL1, ZNF600, NFAT5, ZZZ3, STING1, TBX3, DDX17, SUV39H1, MBD3L2, ZNF814, SOX15, TAF1L, USP22,
ZNF268, CGGBP1, RIPPLY1, CSF3, MC1R, IRF8, PPP1R12A, HOXC9, NR3C1, MAGED1, STRA8, ADNP, ZFP92, MIER2, ZNF763, JUP, TBX5, MSX1, FOXO3B, BATF3, ZNF362, ZNF383, IER2, CDK12, E2F4,
ZNF560, ESR2, MED23, DOT1L, ARID1B, TFAP2B, DACT1, RBAK, ZNF570, THRAP3, INHBA, EAF2, SIX4, FUBP1, ZNF549, ZNF514, NOTCH2, PTEN, RPL23, ZNF594, SALL4, RITA1, ZNF343, ZNF740, IGF2,
RPS14, FOXE1, ENY2, ZSCAN30, RFX4, OVOL2, OVOL3, RNF14, CCNK, HMX1, SETX, MBD3L2B, NFIL3, CSRNP1, ZNF500, MAFK, TENM2, RXRG, SOX3, JUN, HOXD8, ZNF674, ZNF835, HEXIM2, HCFC1,
ZSCAN16, PTH, SOX7, ZNF764, TBK1, AEBP2, POU2AF1, MITF, POU4F1, ZBED1, HOXD3, ZNF681, PER3, ATF6B, RAX2, ZNF37A, NR4A2, ZNF7, JUND, ELOC, HR, TNFRSF1A, ZSCAN23, NANOGP8, FOXI1,
TBX22, SRC, MLLT6, NSMCE3, RORB, NR0B2, MZF1, ELF4, PDX1, DUX4, MSGN1, RORC, ZNF334, GABPB2, TAF6L, ARID5B, MAPK15, MTA1, NOTCH4, RIPK1, FOXC2, IL26, ZNF585A, VSX2, ZNF101,
HSF5, BCOR, IFI16, RCOR1, ELF1, NFATC3, TET2, ZNF580, PHF8, ITGA6, OVOL1, DBP, HOXD4, SP2, DDIT3, IKZF5, ZNF148, CC2D1B, FOXK2, FOXJ3, ANKRD23, NR6A1, EHMT2, JADE1, ZMYM5,
ZNF345, BRCA1, MYT1L, TEAD1, CITED1, ZBTB12, TNIP1, E2F3, NCOR2, TCF21, ETV5, STRN3, IL6, GSTP1, NEUROG2, MED27, ACVR1, BHLHE22, EDNRB, NHLH1, KMT2D, ZNF184, SLA2, PAWR, ZNF454,
PKD2, ZNF665, LHX1, HAX1, PPP3CB, FOXD4L5, NR2C1, HOXA6, SIX1, MUC1, MYSM1, MRGBP, IGBP1, DAB2IP, MAGEA2, ZNF483, PKN1, SUPT5H, MYBL2, CTNNB1, LARP7, SREBF2, NCOA2, RFX8, ZNF521,
GRHL3, ZBTB5, CNOT2, GBX1, RHOQ, ZNF629, SP3, RIF1, KAT7, MAGEA3, TLE6, COPS2, MED21, BMI1, ZNF836, HHEX, HOXC10, ZNF791, FOXA3, TFR2, YY2, ID2, JAG1, TADA2B, WNT2,
FOXD4L1, ZNF883, ZFY, TPR, ING2, FNIP2, ZNF852, NFKB2, ZNF768, MED8, PSMD10, HIF1AN, ZNF653, ZXDB, MAGEA6, HAVCR2, ESRRB, EBF4, FNIP1, NPAS2, EED, RNF4, USP9X, ZNF729, ZNF211,
TET1, WWC1, XRCC6, BHLHE40, ZBTB48, SIRT6, ANXA4, ETS2, BARD1, ERCC6, NEUROD6, FOXG1, ARID4A, PKD1, ZNF132, ZSCAN21, NRL, LIN52, ZNF561, PCGF1, SLC2A4RG, ZNF749, TSC22D4, ZNF443, PRKN,
TADA2A, TSHZ1, SUPT4H1, SPIC, RHOXF1, EMX1, ZNF212, ZNF750, HDX, ARID2, ZNF44, GABPB1, NKX3-1, ZNF765, RIPPLY3, SAP30L, NLRP3, UTF1, PIAS1, ZNF134, NOS1, ZNF324, FBP1, PRDM2, EHMT1,
UHRF1, WIZ, SYK, MXI1, TFCP2, SBNO2, ZBTB46, SRF, FOXE3, RFXANK, NR2E1, ISL2, ZNF20, ZSCAN10, FIZ1, ZNF705G, ZSCAN22, LCOR, TSHZ2, PRDM12, PBRM1, PCGF2, ZNF569, CRTC2, ZSCAN20,
SP4, AMOT, PLSCR1, MEF2B, SKI, USF1, PLK1, ZNF70, NR1H2, ZBTB47, MAMSTR, MYF5, ZNF493, TCF23, KLF7, MEIS3, SLC9A1, KAT2A, ZNF248, KLF17, ZFP28, HSBP1, ZNF202, ASXL3, RFXAP,
OGG1, PHOX2B, HAND1, FOXD3, YEATS4, MTDH, NKX1-2, MYOZ1, MAGEA9, SSX1, DACH2, NOBOX, HOMEZ, SMARCA5, WNT8A, SPX, MAGEB5, NKX2-1, POU3F3, KAT14, NKX6-3, ZNF48, VENTX, IMPACT, ZNF705D,
THRB, PAGR1, UBE2D1, MIER3, PROX1, ASCL5, DICER1, BRD4, DDRGK1, PRRX1, H1-5, JPH2, SF3B1, PTPRN, FIGLA, MAGEC1, ZNF696, SMAD7, SHOX, NKX2-5, NFATC2, FASLG, ABRA, LRP6, SCRT1,
CBX8, ID3, ZNF232, MAPK7, TLR4, BACH1, RGMA, ACTB, GTF2A2, CBFA2T3, DR1, MAGEB2, PGBD1, TBR1, ZNF93, BEX1, POU3F1, ZNF205, ZBTB26, LEF1, ZNF578, ZNF587, TEAD4, BICRAL, ZNF616,
RFX1, ZXDC, OLIG2, E4F1, SMARCB1, ZNF697, SPDEF, THAP3, ETV4, ZNF766, ZNF607, SEBOX, BRMS1, NFIA, INSM2, HOXC13, ZNF624, ELF2, LHX6, CBX5, IHH, MAZ, ACVRL1, ZKSCAN7, ZNF772,
ZKSCAN3, MAGEB3, ERG, PROP1, ZEB2, DLX3, AHR, ETV6, FOXN4, ZNF324B, TRIB1, ZNF589, FOXA1, CREB3L2, ZNF197, ZNF468, BRD2, IKZF1, BCL2L12, ZNF19, RIPK2, PAXBP1, CREB1, ATRX, DNMT1,
PAX5, MXD3, ZNF782, PPRC1, USP16, ASCL2, CDX4, NKX2-3, TLE5, HES5, SSBP4, GALR3, ZNF319, LDB2, LMO2, STOX2, DKK1, MACROH2A2, NR2F6, GTF2F2, SKAP1, ZNF426, PARK7, SGF29, SOX13,
NEDD4, PRPF6, NACA, FOXO1, ZBTB6, GCM2, FOXD4L4, ZFP36, MNAT1, MED13L, MAGED4, ZNF484, ATP2B4, ING3, MAGEB17, LYAR, STOX1, LPIN1, FOXD4L6, E2F2, ACTN4, CPEB3, HDAC4, SPEN, OTX2,
HIRA, LHX3, LIF, ATF6, CREM, ZNF121, CTBP1, MED4, ZBTB9, ZSCAN5B, ZNF382, MAGEE1, HIC2, ZNF677, GLMP, GATA2, ZNF438, PRKCB, OSR2, DEK, ZNF618, SHOX2, ESRRA, MLXIP, MAGEB4,
SP1, LHX5, LHX8, SFRP4, MGA, HOXC4, CREB3L1, ZNF226, ZNF487, HBP1, ELF5, EGFR, GATAD2A, ZNF527, CEBPG, ATXN1, TBX20, CCDC62, MED26, ZNF250, ZNF3, COQ7, NEUROG1, HOXC11, SMAD2,
KDM7A, AKT1, ZNF275, KRABD4, PCBP4, POMC, ZNF264, SINHCAF, ZNF217, ELP3, CCND1, FOXC1, MCM3AP, NFE2L2, SMARCA1, ZNF518B, MCIDAS, ZNF417, NANOG, PPM1A, PAX7, CD40, EDN1, SUMO1, FHL5,
LOC122539214, ZNF263, TLX1, SOX4, GLI2, BAZ2B, NKRF, ZNF790, DDX21, ZNF28, BRD7, HDAC9, PAX2, TLR2, KMT2A, MBD3, PITX1, ZIC1, BMP2, PEG3, SOX17, STAT4, FOXF1, ZNF296, ZNF880,
FADD, ELP4, SIX2, SDR16C5, KDM2A, CBX7, ZNF140, RIGI, NCOA6, ZNF91, MAGEB1, KLF12, ZNF705B, RB1, ZNF792, GLI3, F2RL1, LCORL, PHOX2A, ELOA, HOXA13, CDC73, HMGB2, BRD3, SP8,
ZBTB24, LMO3, ZNF320, SUZ12, IKZF2, TP53BP1, ZSCAN18, DNAJB1, PBX1, ZNF322, ZSCAN31, LRP5, HOXC6, RBMX, PAX8, MAGEB6B, ZNF688, FOXP2, PLAGL1, PAX9, SKIL, NKX3-2, DUXA, ZNF613, ZNF567,
ZNF799, ZNF350, TWIST2, POU6F1, ARX, RLF, ZNF358, FEV, ZNF721, FLCN, TBX1, ZNF354A, ZNF787, ZFP91, BRDT, SATB1, PLK3, MAGEB10, BSX, ZNF710, PCID2, HIC1, SPAG8, ZFP41, PRDM10,
ISL1, HMX3, ZNF667, ZFP90, WWTR1, GABPA, ZNF283, EPC2, ZNF208, ZNF467, TGIF1, ZNF225, JDP2, TP63, ZNF620, SMARCD1, KRABD5, TNF, TRIM27, ZNF547, GRHL1, HSPA5, ZNF57, ZNF610, DAB2,
ZNF174, ZNF540, GATA5, ZBTB7A, FOXD2, NR1I3, SOX11, MDFI, ZNF524, ZBTB34, TGFB1, BHLHA15, ASCL3, ECD, IRF5, MED13, ALX3, APEX1, ZFP82, ZNF773, TFDP1, GATA6, ZNF808, ZNF416, DACH1,
CETN2, RNF40, TGIF2, ZKSCAN2, DRAP1, PCGF3, REST, USF2, ZNF182, SUPT3H, IL18, TCF20, NFATC2IP, PURB, ZNF746, SETSIP, ZBTB2, ARID5A, TEAD2, ZNF845, DUSP26, RORA, RNF20, EPAS1, SMAD4,
SKOR2, PIN1, KDM3A, ZIM2, MRTFA, MYNN, IL33, EPC1, NFIB, ANKRD1, TBXT, LEUTX, MAPKAPK5, GTF2H2, ZNF473, NFYA, SMAD5, MYCL, PAX1, ERFL, PBX4, MKRN2, ZNF717, ZSCAN25, GFI1B,
CREBBP, GPS2, HDAC2, NDP, ZNF281, TAF10, ZNF599, HOXA11, ONECUT2, TLR3, ZNF146, ZBTB25, KEAP1, MED25, ZNF227, NODAL, PPARD, PARP9, SNAI1, PKNOX1, MEOX1, ZNF135, AMOTL2, UXT, TNKS,
GADD45A, EBF3, ATOH7, CDK7, DRGX, TFEC, ZBTB37, ZNF446, SUPT20HL1, NACC1, ZNF415, IFNB1, VGLL1, MESP2, TFDP2, SOD2, BCL11A, ZNF77, NR5A2, ZNF418, HIVEP1, PITX3, DHX36, HOXA1, MEN1,
MECOM, HNF1B, ZNF444, FRK, ZNF837, AGRN, EPOP, CIC, LOC124905412, ZNF654, INSIG1, HOXA2, ZSCAN5A, DVL2, LMX1B, SMO, SOX18, HOXA5, ZBED3, ZNF639, TAF2, ASCL4, SIRT2, CRK, ZFP62,
CAPRIN2, SAP130, FOXO6, PPP3CA, EGR3, NEUROD4, PRDM16, MYBBP1A, SHH, ZNF829, SIX5, PAF1, CNOT1, ZNF367, BATF2, PHF12, FOXP3, PPARA, RALY, ZNF236, ZNF566, FHL2, BARHL2, ZNF154, ATF2,
GSC, ZNF805, HNF4A, NOP53, EIF5A, GBX2, NAMPT, TAL2, EFNA1, PLPP3, NR1D1, ZFP3, MMP12, HOXB8, CEBPZ, FOXP1, ZNF770, KAT2B, CHD5, ATMIN, TFAP2E, GREM1, RELA, ZNF579, ZNF793,
ZNF419, ZNF189, NFE2L1, LEO1, MYOZ2, ORC2, ACTL6B, ZNF329, ZNF177, ZNF865, MEIOSIN, ZNF141, PGR, ABHD14B, HOPX, BCL11B, E2F1, FLI1, IRF6, HYAL2, ZNF81, CCNT2, ZNF699, ACTR3, PER1,
MAGED2, DDX5, SOHLH2, DUX3, STAT2, OTP, BRMS1L, ZNF517, MLX, SP110, GLIS2, NR5A1, SUDS3, TRERF1, ELL3, CEBPE, RRP1B, ZNF557, ZNF75A, NOTCH1, RPS6KA1, IL17A, SFRP5, TRO, DMRT3,
DLX5, TRIM37, FOXO3, DMRT1, TAF7, TRIM33, ARID1A, ZNF608, CCNH, BEND3, ZNF700, GALR1, ZNF668, CREB3L3, PHIP, TCF4, ZNF777, DGKQ, RXRB, ZMIZ2, ZNF771, RBM14, SNW1, ZNF396, NR2E3,
ZNF286A, NCOA7, ZNF398, MED1, ZNF625, NOC2L, PCBP2, PIK3R2, MAP2K5, CREBRF, KLF1, CRX, INSM1, MBD2, MED14, CBFB, MEF2D, KLF14, STAT6, RFX6, MED6, ZNF16, TRIB3, ZNF490, ZIM3,
PTOV1, MAFG, WNT3A, CC2D1A, HSF4, TP53, ZSCAN1, BIN1, ZGPAT, ZKSCAN8, CDK4, VGLL2, KAT6B, CSRNP2, HSFX3, ZNF630, ENO1, REPIN1, ZNF497, HSF1, NR1H4, ZNF354B, EID1, DVL3, SMAD6,
ZNF879, LBX2, SOX8, FOXL1, NCOA1, SALL1, SIN3B, MNT, EN1, MED19, RAI1, ELF3, BBX, NR2F1, ZNF431, POU5F2, TRRAP, ZNF470, ZBTB41, MAML1, RPS6KA5, OTUD7B, VDR, TBX15, ZBED4,
LYL1, NR4A3, ZBTB33, FOXI3, CAV1, NCK1, ZNF550, KLF8, TGIF2LX, TRIAP1, LHX4, TIAL1, FOSL1, ZNF611, PLAC8, ZNF543, WWP2, MSC, ZBTB49, ZBTB7C, MTA2, ZNF124, BMPR1B, PIAS2, NPAT,
ZNF888, PATZ1, NPAS4, VEZF1, TBX4, LEFTY1, PHF1, FOSL2, ZBTB10, MYO1C, AURKB, MYDGF, ZNF133, MED20, SMYD2, GDF2, MAGEB16, RIPPLY2, NOG, MYOG, ZKSCAN1, POU5F1, TAF5L, FOXO4, ZNF551,
TBX19, ZNF8, KLF10, ZNF266, ZNF23, BARHL1, DMTF1, HOXB5, ZNF107, SIN3A, EVX1, H2AZ1, LIN37, ZNF43, HDGF, TNIP2, ZNF606, USP2, GATA1, RNF10, EPO, KMT2C, TLX3, DUX1, GLIS3,
SMARCAL1, HOXB2, CHP2, PASD1, ZNF558, SMAD1, HEY2, ZNF518A, EZH1, ZNF436, VGLL3, HMGB1, ZNF671, KLF13, HJV, TOX, BRIP1, TMPRSS6, GMEB2, FOXA2, PTPRC, POU2F2, KCNIP3, MTA3, DUSP22,
RCOR2, RPRD1B, PITX2, ZNF786, ETV3L, ZFP69B, DMRTA2, KLF3, NR1H3, ATOH1, TBL1X, CBX6, RUNX2, DNMT3A, IRX5, MSX2, ZNF747, ZNF229, SFPQ, ZNF302, ZNF276
